Organism: Mus musculus
Source: Mouse Genome Informatics, Mammalian Phenotype annotations of single-gene genotypes

Genes whose perturbation gives this phenotype (3):
- Fbxo11 (F-box protein 11): Fbxo11<Jf>/Fbxo11<+> PMID:12943368
- Fgfr1 (fibroblast growth factor receptor 1): Fgfr1<Hspy>/Fgfr1<+> PMID:15630379
- Isl1 (ISL1 transcription factor, LIM/homeodomain): Isl1<Drsh>/Isl1<+> PMID:21936904

Phenotype: excessive cerumen
excess buildup of cerumen, a yellowish waxy substance (earwax), in the external auditory canal
Identifier: MP:0030419
Synonyms: ear wax accumulation; ear wax buildup; earwax buildup; excessive ear wax; excessive earwax
Parent terms: is a abnormal external auditory canal morphology
